magnetoreception
Drosophila melanogaster, Gene Ontology annotations

The series of events required for an organism to receive a stimulus relating to a magnetic field, convert it to a molecular signal, and recognize and characterize the signal. Stimuli may be chemical, mechanical or electrical and interpreting these stimuli allows an organism to determine the orientation of a magnetic field. Magnetoreception also involves the perception of light; birds cannot orient without the presence of short wavelength (blue/green) light.

Identifier: GO:0050958
Synonyms: magnetoception; sensory perception of magnetic field
Parent terms: is a sensory perception
Child terms with annotated genes: detection of light stimulus involved in magnetoreception (1)
Aspect: biological process
Evidence codes: IMP mutant phenotype

Genes annotated directly (1):
- cry (cryptochrome): involved in, IMP PMID:19355790; IMP PMID:20098414
